Relations of Homo sapiens NOC4L in MSigDB transcription factor motif sets, through Pathway Commons

NOC4L has its expression controlled by ATF2; ATF3; ATF4; CREB1; E4F1; JUN.